Transcription factor: NR2E1 (nuclear receptor subfamily 2 group E member 1)
Species: Homo sapiens
Database: ChEA3 tissue library, pancreas
Content: genes co-expressed with the factor in samples of this tissue

Co-expressed genes (300):
NKAIN3 RP11-15E18.5 RAD21L1 COX7B2 BLACE AGGF1P8 RP11-652G5.2 RP5-930J4.5 RP11-182I10.2 C17orf100 ACRV1 CES5A CTC-308K20.4 RP1-223H12.5 RP11-1109M24.12 RP11-29H23.5 RP11-548K12.6 RP11-407P15.1 GRK7 AC009091.1 AC006335.11 FRG1FP BPIFB2 OR4C50P PPIHP1
RP11-745A24.1 GH2 SYCP2L RPL23AP64 TMPOP1 NIFKP1 CHRFAM7A TMT1AP1 RP11-1006G14.5 RP11-390P2.2 GOLGA6B XBP1P1 MTCO3P11 GALNTL5 HTR4 YBX1P7 DUX4L37 XXBAC-BPG34I8.3 SPATA31C2 SLC6A13 BOLA3P4 VN2R3P RP11-21I4.2 MARK2P15 IGHVII-74-1
MMP27 LA16C-306E5.1 CNTNAP3P1 DBIL5P2 CTF2P RP4-560B9.6 CAB39P1 MTCO1P4 RP11-222O23.1 RP11-571I18.2 OR1P1 GAPDHP45 OR4C12 NMD3P2 BPIFB9P AC066692.3 CST8 ART1 AF238380.8 RP3-415N12.1 IGLVIVOR22-2 OR4A16 DEFB105A OR9R1P BNIP3P40
SLC9B1P3 PABPC1P7 AC068287.1 CTBP2P1 RP11-266I3.8 RP11-822E23.3 RP11-143H17.1 OR5BS1 KRTAP19-9P RP11-467I20.5 RP11-606M12.1 UBE3AP2 RP13-539F13.2 OR10R3P RPL32P9 USP9YP26 RP1-228P16.7 RP1-276J11.3 ACTR3BP4 RP11-644F5.17 RP11-19P22.6 RP11-637O19.3 TMEM89 BRWD1P2 OR56A7P
FBP2 OR9N1P PRR13P4 AADACL3 BNIP3P32 ZNF541 RPL30P13 IGBP1P4 RP11-96K14.1 CTD-2522E6.4 RP11-162A12.3 C1orf105 HMGB3P20 ANP32BP2 RP11-686D22.6 CTD-3145H4.1 MYL1 RP11-526I8.2 IFIT6P GOLGA8IP RP11-72B4.2 AC010878.3 RPL21P3 RP11-646J21.7 OR51G1
CHRNA1 RP11-123C21.1 DUX4L35 RPS3AP33 RP11-29O13.1 WI2-89927D4.1 RP11-137P24.5 RP11-65B23.3 CLCA3P RP11-561O4.1 SCGB1D5P SPINK6 ATP8A2P3 RP5-1155K23.4 GABRR1 HSPD1P10 RP11-370B6.1 RPL21P44 RP11-578F21.6 RP11-111F5.6 HMGN2P34 ZNF812P RP11-365O16.1 TARDBPP1 RPS15AP5
ZNF209P C11orf91 RPL21P54 RP11-119H12.3 AP000619.5 RP11-106M3.5 HMGB1P14 SLC23A1 CTC-412M14.5 RP11-64D22.1 RP11-1134I14.2 UPF3AP1 GPR25 AC243756.1 HSPA8P15 RP11-1109M24.7 TSPYL6 RPL23AP12 RP11-64K12.1 AC108039.3 EEF1A1P2 PLSCR2 RP11-331H13.1 IQSEC3P1 TAF7L
RP11-810D13.1 PCDHGB9P RARRES2P11 C8orf44-SGK3 AC055876.1 RP11-351I24.3 GJC3 CEP164P1 RP11-894J14.5 RP11-244E17.1 THUMPD1P1 RBP3 NDE1P2 SEPTIN14P4 RTP1 TATDN1P1 RP11-1099M24.8 AC138517.4 RP11-447H19.1 AC107982.4 KRT8P30 RP11-324H7.1 KRTAP4-16 LL0XNC01-240C2.1 GOLGA6C
AC008759.1 SUMO1P4 CTSLP8 CXADRP3 C1orf146 GGNBP1 RP11-753C18.8 RP11-677O4.4 SLCO6A1 RP11-203I2.2 RP1-168P16.3 SLC25A6P2 LUZP2 RP11-389C8.1 CTD-3236F5.1 CTB-152G17.5 OR9Q1 MTND5P35 RP11-5P18.10 LEKR1 RP11-526D8.7 TIMM8AP1 RSPH4A RP11-426K3.1 NPM1P49
MEMO1P1 CNTNAP3P5 PABPC1P10 SEPTIN14P19 RP11-361M10.3 TGM4 DNAJB1P1 C1GALT1P3 CLEC6A RP11-479A21.1 IFNA13 EEF1AKMT3 NF1P7 MARK2P4 ZNF44 GPR150 MYL12BP1 BRCA1 ACTG1P17 AMIGO3 TRIM43B RP11-29H23.6 RUNDC3B PGPEP1L RP11-267N12.2
ANO4 CORT RP1-199J3.5 LLFOS-48D6.2 DUX4L50 ENPP7P11 MYH3 HOXB13 CBX5P1 RP11-343C2.7 SLC5A8 MTND5P30 ZP2 ZNF584 ZNF603P AC002543.2 RPS9P1 RP11-277P12.6 AMZ1 RPF2P1 KCNN1 TAF9BP1 VN1R2 PPIAL4E CTD-2666L21.2
RPL36P2 CTD-2124B8.2 AC019206.1 PHF24 RP11-6B6.3 RP11-885B4.2 TEX29 LRRC55 XAGE5 RNPS1P1 RPSAP18 SSX5 SERPINB11 GDPD4 OR13I1P SLC35D3 RPLP1P11 FAM86B2 RP11-578F21.10 RP11-1074O12.1 CFAP141 CICP12 FAM180B SCGB2B2 GOLGA6A
